# E2F3 (E2F transcription factor 3)

Organism: Homo sapiens
Source: ChEA3 tissue library, breast
Content: genes co-expressed with the factor in samples of this tissue

Co-expressed genes (300):
IRAK2, WNT7A, USP1, SMIM13, KIF4A, STIL, SRPK1, KLHL23, SASS6, CIP2A, ERCC6L, RP11-136B18.1, C4orf46, NUP153, METTL4, RAD51AP1, PAQR3, BUB1, ANP32E, UBASH3B, CENPI, HJURP, ARHGAP11A, NCAPH, CKAP2L,
SPDL1, CDCA8, RP11-524C21.1, NCAPG, USP14, CTPS1, LBR, RNF8, E2F7, SIRAL1, TOP2A, DEK, NUCLEOLIN, HDAC2, BUB1B, MKI67, DEPDC1, DHX33, BMS1, YRDC, MKRN2, GLMN, EIF4A1P12, SF3A3, NCAPG2,
RMI1, TEX30, OBI1, NUP50, SMNDC1, MELK, PHF6, NANP, CDC7, SLC36A4, TUBA1C, CENPQ, CCT5, PAK1IP1, UCHL5, TFAM, SMC2, NDC80, C18orf54, JRKL, XPO5, CORO1C, SKA3, TPX2, DTL,
DONSON, TUBB, CCDC82, TIMM8A, CEP170, CDC25A, HAUS6, CHEK1, MSANTD3-TMEFF1, CEP55, CHAC2, KIF2C, KIF23, RAD18, NEIL3, NOC3L, NASP, MTFR2, DLGAP5, NUDCD1, ANLN, WDCP, PLK4, KIF15, C9orf40,
CDCA7L, WDR3, CLSPN, NDC1, NUP93, CTNNAL1, SLC35F2, MTMR2, RRM2, ABCE1, TCP1, TARS1, KPNB1, MCTS2, DIAPH3, RRM1, HASPIN, MAPRE1, CYCS, ADORA2B, SMC3, SERBP1, NFYA, RAD54L, YWHAQ,
GMNN, ZFR, HCCS, PRKD3, NCEH1, KIF24, HNRNPR, RBL1, HSF2, CENPK, FANCB, TCF19, NFE2L3, PSMD14, TYMS, NUF2, TAF1B, RNF138, ALKBH8, DKC1, PSMD2, MZT1, LRP8, MAD2L1, PGBD1,
EEF1E1, CENPE, ZMYM1, YOD1, B4GALT6, CSE1L, TTK, DEPDC1B, GART, IPO5, C5orf22, TAF5, COCH, NOL10, GTPBP4, SMC4, CKAP2, NUSAP1, EXTL2, CCDC138, CDCA5, CENPU, MASTL, SMURF2, ZW10,
BIRC2, EED, MAP4K5, AASDHPPT, MAPK14, KCNQ5, TFDP1, WDHD1, HSPA14, STMN1, TARDBP, GTF2A1, ZFP69B, CCT4, THUMPD3, CDCA2, KIF11, MSH2, DNMT1, ZWINT, POLA1, URB2, SSR1, PKN2, CENPA,
HNRNPA3, WDR43, BAG2, PM20D2, NUP205, PUM3, AGTPBP1, PHTF2, CCNA2, DCUN1D5, BRIX1, CEP85, CENPO, ZNF697, DNAJC9, OTUD4, EIF5A2, QSER1, ELAVL1, E2F8, CLCN4, GCNT2, CEBPZ, FIGNL1, BCCIP,
RPAP3, CCT6A, TEX10, HNRNPC, SYNCRIP, DDX21, KIF14, C1GALT1, CSTF2, SACK1D, CDK1, PPAT, IPO11, POLE2, DCK, ZNHIT6, PRPS2, RRP1B, BLM, POLD3, FAM76B, CUL2, GTSE1, PIMREG, GDA,
GTF3C4, DNA2, ZC3H12C, HS2ST1, AGPAT5, HNRNPK, NCAPD3, KIFC1, NKRF, AURKB, CHORDC1, SSRP1, SUZ12, BORA, DDX46, HNRNPA2B1, ZFP91, KIF20B, RPL7L1, CACYBP, NCBP1, TEAD1, KIF20A, CENPF, G3BP1,
FBXO5, TYW3, ASXL2, AC009237.17, AC009238.7, TNPO1, UBE2E3, RP2, PSMC3IP, SAAL1, ABCF2, TRMT10C, POLR3G, EZH2, SEH1L, TRMT11, TOMM34, MND1, TUBGCP3, MSANTD3, VRK1, ERI1, EXO5, RUMY2, HMSD
